Organism: Xenopus tropicalis
Source: Gene Ontology annotations
Aspect: biological process
Evidence codes: IMP mutant phenotype

Genes annotated directly (1):
- fosl1 (FOS-like antigen 1): acts upstream of or within, IMP (part of cardiac muscle tissue regeneration) PMID:34188056

GO term: positive regulation of cardiac muscle cell proliferation
Any process that activates or increases the frequency, rate or extent of cardiac muscle cell proliferation.
Identifier: GO:0060045
Parent terms: is a positive regulation of cell population proliferation; is a positive regulation of cardiac muscle tissue growth; is a regulation of cardiac muscle cell proliferation
Regulates: positively regulates cardiac muscle cell proliferation
